GO term: negative regulation of MAPK cascade
Species: Caenorhabditis elegans
Database: Gene Ontology annotations
Description: Any process that stops, prevents, or reduces the frequency, rate or extent of signal transduction mediated by the MAPKKK cascade.
Identifier: GO:0043409
Synonyms: down regulation of MAPK cascade; down regulation of MAPKKK cascade; down-regulation of MAPK cascade; down-regulation of MAPKKK cascade; downregulation of MAPK cascade; downregulation of MAPKKK cascade
Parent terms: is a regulation of MAPK cascade; is a negative regulation of intracellular signal transduction
Regulates: negatively regulates MAPK cascade
Child terms with annotated genes: negative regulation of stress-activated MAPK cascade (1); negative regulation of JNK cascade (2); negative regulation of ERK1 and ERK2 cascade (2); negative regulation of p38MAPK cascade (2)
Aspect: biological process
Evidence codes: IBA biological aspect of ancestor; IGI genetic interaction; IMP mutant phenotype

Genes annotated directly (7):
- gap-3 (Ras-GAP domain-containing protein;SH2 domain-containing protein): involved in, IGI with puf-8 PMID:23487310
- puf-8 (PUM-HD domain-containing protein): involved in, IGI with gap-3 PMID:23487310
- riok-1 (Serine/threonine-protein kinase RIO1): involved in, IMP PMID:25688864
- rpm-1 (E3 ubiquitin-protein ligase rpm-1): involved in, IGI with dlk-1 PMID:15707898; IGI with mkk-4 PMID:15707898; IGI with pmk-3 PMID:15707898; IMP (happens during regulation of axon extension involved in axon guidance) PMID:19737525
- stam-1 (Signal transducing adapter molecule 1): involved in, IMP PMID:16824915
- vhp-1 (Tyrosine-protein phosphatase vhp-1;protein-tyrosine-phosphatase): involved in, IBA
- W09H1.1 (DSPc domain-containing protein;Tyrosine-protein phosphatase domain-containing protein): involved in, IBA

Further genes annotated to more specific terms (2):
- ppm-1.A (Protein phosphatase ppm-1.A)
- lip-1 (Dual specificity protein phosphatase lip-1)
